Organism: Drosophila melanogaster
Source: Alliance of Genome Resources disease annotations
Evidence codes: IEA electronic annotation

Associated genes (1):
- p53 (p53): implicated via orthology, IEA based on TP63 (Hsa), Trp63 (Mmu)

Disease: ankyloblepharon-ectodermal defects-cleft lip/palate syndrome
An ectodermal dysplasia that is characterized by ankyloblepharon filiforme adnatum and cleft lip and palate, and that has material basis in heterozygous mutation in the tumor protein p63 (TP63) gene on chromosome 3q27.
Identifier: DOID:0090119
Synonyms: AEC syndrome; ANKYLOBLEPHARON-ECTODERMAL DEFECTS-CLEFT LIP/PALATE; Ankyloblepharon-Ectodermal Defects-Cleft Lip and Palate Syndrome; Ankyloblepharon-Ectodermal Defects-Cleft Lip-Cleft Palate; Hay-Wells syndrome; Hay-Wells syndrome dominant form
Parent terms: is a autosomal dominant disease; is a ectodermal dysplasia; is a cleft palate; is a Eye Abnormalities; is a cleft lip
